Organism: Homo sapiens
Source: DSigDB
Evidence: PubChem bioassay activity

Targets (2):
- KLK5 (kallikrein related peptidase 5)
- PAFAH1B2 (platelet activating factor acetylhydrolase 1b catalytic subunit 2)

Compound: 53242-88-9
